Organism: Homo sapiens
Source: Gene Ontology annotations
Aspect: biological process
Evidence codes: IBA biological aspect of ancestor; IDA direct assay; IEA electronic annotation; IMP mutant phenotype; ISS sequence or structural similarity

Genes annotated directly (8):
- GGT1 (gamma-glutamyltransferase 1): involved in, ISS
- GCLM (glutamate-cysteine ligase modifier subunit): involved in, IDA PMID:10395918; IMP PMID:12081989; IDA PMID:9675072; IEA; 1 more
- SLC1A2 (solute carrier family 1 member 2): involved in, IEA
- HAGH (hydroxyacylglutathione hydrolase): involved in, IDA PMID:8550579
- MGST2: involved in, IDA PMID:8703034
- GSS: involved in, IMP PMID:9215686; IEA; IBA
- GCLC (glutamate-cysteine ligase catalytic subunit): involved in, IDA PMID:10395918; IMP PMID:12663448; IDA PMID:8104187; IDA PMID:9675072; 2 more
- SLC1A1 (solute carrier family 1 member 1): involved in, IEA

Complexes and other annotated entities (1):
- Glutamate-cysteine ligase complex: involved in, IDA PMID:9675072

GO term: glutathione biosynthetic process
The chemical reactions and pathways resulting in the formation of glutathione, the tripeptide glutamylcysteinylglycine, which acts as a coenzyme for some enzymes and as an antioxidant in the protection of sulfhydryl groups in enzymes and other proteins.
Identifier: GO:0006750
Synonyms: glutathione anabolism; glutathione biosynthesis; glutathione formation; glutathione synthesis
Parent terms: is a glutathione metabolic process; is a nonribosomal peptide biosynthetic process; is a modified amino acid biosynthetic process; is a sulfur compound biosynthetic process
